FOXO6 (forkhead box O6)
Homo sapiens, ChEA3 tissue library, osteoblast

Content: genes co-expressed with the factor in samples of this tissue

Co-expressed genes (300):
PLPPR3, KIF26A, ARHGAP4, GATA3, LIN28B, YBX2, MYBPH, SDK1, CBFA2T3, AMH, TCAP, KLHL41, PITX3, CD37, NKAIN4, TNNC1, MAPK15, HOXB9, CHRNA1, TNNT3, L1CAM, ALPK3, GZMB, EPHA7, ADM5,
HOXB8, WNT3A, PRRT4, RASGRF1, ELAVL2, PNMT, IP6K3, SBK2, NGFR, MSTN, FNDC5, XIRP2, MSI2, TNNT2, NKX2-1, NKX2-4, MNX1, CAMKV, ACTA1, FITM1, WT1, MMP9, DUSP9, HOXB5, SLITRK5,
FLT4, HOXB6, TAC3, ACTC1, PAGE2, MYL1, RP1-302G2.5, SFRP5, SHD, MYL2, IRS4, KCNH2, VGLL2, ADGRA1, AC006548.26, AC073464.11, AP000362.1, CASP1P1, CH17-60O17.1, CH17-60O17.4, CTD-2272G21.1, CTD-2526L21.2, CTD-2587H24.4, CTD-2651B20.2, CYP4F32P,
DUX4L10, DUX4L11, DUX4L14, DUX4L15, ENSAP3, FAM8A3P, FGFR1OP2P1, GKN3P, HBZ, HMGB1P29, IGHV3-79, IGLV3-29, IGLV7-46, KRTAP8-2P, MAGEB2, MGAT2P1, MRPL50P1, MTCO2P4, MYCLP2, NCOR1P3, OR8S21P, PPP1R2P5, RP11-1149M3.2, RP11-130N24.2, RP11-16F15.4,
RP11-179A10.3, RP11-197B12.1, RP11-294C11.11, RP11-300I6.5, RP11-366M4.14, RP11-408E5.4, RP11-432M8.19, RP11-544M22.3, RP11-636N17.1, RP11-983G14.2, RP4-607J2.1, RPP40P2, SSR1P2, TRBV12-2, TRIM43CP, UGT1A5, UNCX, USP17L12, USP17L21, VDAC1P12, VN1R91P, LA16C-349E11.1, PPP1R26P3, RP1-66C13.4, TRIM51BP,
GAGE12C, GAGE12D, IGHV3-42, RP11-294C11.3, RPL7P3, SOX8, MYOD1, GPR179, MEPE, GATA5, RP6-24A23.6, POU4F1, F13A1, MYF5, OR10R3P, TNNI1, UTF1, BEND4, PAX7, MAGEB6, RAPSN, NCAPGP2, FGFR4, C6orf15, RP11-320N7.1,
LBX1, AC006022.4, AF238380.8, FAM166AP1, FGF4, FIGLA, IL6RP1, MS4A13, OR7E83P, RP11-230C9.1, RP5-1100H13.3, RP5-831C21.1, SPIC, TRIM49D1, YY1P1, BECN2, CIR1P2, CHRND, MYMK, LHX1, IGF2, CDX2, SOX21, MYH7, XAGE1A,
AVPR2, OR2W3, MYOG, NPY5R, HOXB3, TP73, EN2, BPIFA1, MYBPC1, MYL11, FOXD3, SMYD1, UTS2R, MGAT5B, GABRA3, CA8, NOP56P2, KCNQ2, NNAT, ASB5, MATN3, GALNT13, LHX6, MAGEC3, C19orf33,
SP9, PRAME, TESC, SGCA, CKM, CDH15, CT45A10, KLK8, JPH1, CAV3, PIK3AP1, RP11-775A1.2, CAMSAP3, MYO18B, NRAP, ZBED10P, CABP7, RP11-723C11.2, PLEKHG3, CHRNB1, ARHGAP40, SAGE1, TCF15, MYZAP, DUSP13B,
MEGF10, HMX1, HS3ST5, TNFRSF13C, DUX4L13, GH2, IGHVII-65-1, ARPP21, MB, PAGE5, PRR35, TMEM88, DEF6, OR2T8, MUSK, HOXB4, WNK2, LTK, SLAIN1, RAB15, PRF1, MAGEA1, LRRC17, MAGEA2, HOOK1,
NKX3-2, GATA4, MSLN, CORO7, CKMT1B, ACTB, NES, FAM171A2, VAMP8, IGFBPL1, FXYD6, SYCP2L, KLHL40, VWA5B2, MYO3A, GRIN3B, TMEM229A, CPSF1P1, OLIG2, VANGL2, VSIG2, PARP16, CAVIN2, TRGV2, SLC22A31,
FAM163B, KRT8, ELMOD1, SLC4A11, CHRNG, SOWAHA, ADGRG6, GATM, MPO, TIE1, LAD1, MYF6, UNC5CL, KCNQ4, RP1-85D24.1, TRIM58, NKX1-2, MEIOB, PHYHIPL, COL2A1, PRPH, RP11-872D17.8, AC079987.2, RP13-26D14.2, MAGEA4
